transferase activity
Pseudomonas aeruginosa PAO1, Gene Ontology annotations

Catalysis of the transfer of a group, e.g. a methyl group, glycosyl group, acyl group, phosphorus-containing, or other groups, from one compound (generally regarded as the donor) to another compound (generally regarded as the acceptor). Transferase is the systematic name for any enzyme of EC class 2.

Identifier: GO:0016740
Parent terms: is a catalytic activity
Child terms with annotated genes: transferase activity, transferring one-carbon groups (110); transketolase or transaldolase activity (11); acyltransferase activity (127); glycosyltransferase activity (83); transferase activity, transferring alkyl or aryl (other than methyl) groups (56); transferase activity, transferring nitrogenous groups (36); transferase activity, transferring phosphorus-containing groups (252); transferase activity, transferring sulphur-containing groups (35); selenotransferase activity (2); molybdopterin molybdotransferase activity (2); tRNA 5-taurinomethyluridine synthase activity (1)
Aspect: molecular function
Further genes annotated only to more specific terms: 591
Evidence codes: IBA biological aspect of ancestor; IDA direct assay; IEA electronic annotation; IMP mutant phenotype

Genes annotated directly (6):
- PA1689 (hypothetical protein): enables, IBA
- PA2993 (hypothetical protein): enables, IBA; IEA
- pcpS (4'-phosphopantetheinyl transferase): enables, IDA PMID:12381736
- rhlC (rhamnosyltransferase): enables, IDA PMID:11359576
- waaA (3-deoxy-D-manno-octulosonic acid transferase): enables, IEA; IBA
- wapR (alpha-1,3-rhamnosyltransferase WapR): enables, IMP PMID:18178733

Genes annotated directly: enables, IEA (112):
- PA1396 (two-component sensor)
- PA2571 (two-component sensor)
- PA1472 (hypothetical protein)
- PA2177 (sensor/response regulator hybrid protein)
- PA1943 (hypothetical protein)
- PA4886 (two-component sensor)
- PA0478 (N-acetyltransferase)
- PA4166 (acetyltransferase)
- PA2455 (hypothetical protein)
- PA0711 (hypothetical protein)
- PA4534 (hypothetical protein)
- rimI (peptide n-acetyltransferase RimI)
- ntrB (two-component sensor NtrB)
- queA (S-adenosylmethionine--tRNA ribosyltransferase-isomerase)
- PA0011 (lipid A biosynthesis lauroyl acyltransferase)
- PA0732 (hypothetical protein)
- PA0054 (RNA 2'-phosphotransferase-like protein)
- PA2854 (hypothetical protein)
- arnT (4-amino-4-deoxy-L-arabinose lipid A transferase)
- PA2480 (two-component sensor)
- PA1749 (hypothetical protein)
- rhlI (acyl-homoserine-lactone synthase)
- PA5144 (hypothetical protein)
- PA1377 (hypothetical protein)
- hisC1 (histidinol-phosphate aminotransferase)
- mifS (sensor histidine kinase MifS)
- PA2842 (hypothetical protein)
- PA0115 (hypothetical protein)
- PA3044 (two-component sensor)
- PA3078 (two-component sensor)
- PA3271 (two-component sensor)
- PA2524 (two-component sensor)
- PA4380 (two-component sensor)
- PA3853 (transferase)
- cbrA (two-component sensor CbrA)
- PA4112 (sensor/response regulator hybrid protein)
- gacS (sensor/response regulator hybrid protein)
- PA2631 (acetyltransferase)
- PA3368 (acetyltransferase)
- PA3242 (lipid A biosynthesis lauroyl acyltransferase)
- ladS (lost adherence sensor LadS)
- rocS1 (two-component sensor)
- lasI (acyl-homoserine-lactone synthase)
- PA3462 (sensor/response regulator hybrid protein)
- eraS (sensor kinase EraS)
- PA0600 (two-component sensor)
- PA3980 ((dimethylallyl)adenosine tRNA methylthiotransferase)
- wspE (chemotaxis sensor/effector fusion protein)
- PA5445 (coenzyme A transferase)
- creC (sensory histidine kinase CreC)
- fabD (malonyl CoA-ACP transacylase)
- PA3460 (acetyltransferase)
- PA0757 (two-component sensor)
- PA1158 (two-component sensor)
- PA0249 (acetyltransferase)
- PA5432 (acetyltransferase)
- trmU (tRNA-specific 2-thiouridylase MnmA)
- PA0930 (two-component sensor)
- PA3270 (hypothetical protein)
- kdpD (two-component sensor KdpD)
- PA0483 (acetyltransferase)
- stk1 (serine-threonine kinase Stk1)
- narX (two-component sensor NarX)
- PA3248 (hypothetical protein)
- lpxD (UDP-3-O-acylglucosamine N-acyltransferase)
- PA4036 (two-component sensor)
- cysK (cysteine synthase A)
- bioF (8-amino-7-oxononanoate synthase)
- retS (sensor histidine kinase MifS)
- parS (two-component sensor ParS)
- PA2824 (sensor/response regulator hybrid protein)
- PA4026 (acetyltransferase)
- PA3756 (hypothetical protein)
- PA1438 (two-component sensor)
- hisC2 (histidinol-phosphate aminotransferase)
- PA1458 (two-component sensor)
- ppsA (phosphoenolpyruvate synthase)
- PA1336 (two-component sensor)
- PA1428 (hypothetical protein)
- PA3206 (two-component sensor)
- PA5433 (hypothetical protein)
- roxS (sensor histidine kinase RoxS)
- copS (two-component sensor CopS)
- PA4794 (hypothetical protein)
- fruI (PTS system fructose-specific transporter subunit FruI)
- PA0214 (acyl transferase)
- PA0715 (hypothetical protein)
- PA1611 (sensor/response regulator hybrid protein)
- PA5484 (two-component sensor)
- lpxA (acyl-[acyl-carrier-protein]--UDP-N-acetylglucosamine O-acyltransferase)
- PA1243 (sensor/response regulator hybrid protein)
- bfiS (protein BfiS)
- bfmS (protein BfmS)
- PA2583 (sensor/response regulator hybrid protein)
- PA2882 (two-component sensor)
- PA3760 (N-acetyl-D-glucosamine phosphotransferase system transporter)
- PA4398 (two-component sensor)
- amgS (protein AmgS)
- ercS' (sensor histidine kinase)
- PA0178 (two-component sensor)
- PA1062 (hypothetical protein)
- PA4863 (hypothetical protein)
- PA2544 (hypothetical protein)
- PA3945 (hypothetical protein)
- PA3127 (hypothetical protein)
- PA4114 (spermidine acetyltransferase)
- rplB (50S ribosomal protein L2)
- chpA (chemotactic signal transduction system protein)
- PA0916 (ribosomal protein S12 methylthiotransferase RimO)
- PA1885 (hypothetical protein)
- mdcA (malonate decarboxylase subunit alpha)
- ppkA (serine/threonine protein kinase PpkA)
